Organism: Mus musculus (genes given as human orthologs)
Source: Harmonizome dataset MPO Gene-Phenotype Associations
Set type: phenotype
Association: gene-phenotype associations from phenotyping studies of knockout mice
Measurement: association by various assays depending on phenotype

Genes (25):
- CDKN1A (cyclin dependent kinase inhibitor 1A)
- NFATC2 (nuclear factor of activated T cells 2)
- IL2 (interleukin 2)
- TRAF3IP2 (TRAF3 interacting protein 2)
- IKZF1 (IKAROS family zinc finger 1)
- PTPN2 (protein tyrosine phosphatase non-receptor type 2)
- BHLHE40 (basic helix-loop-helix family member e40)
- CTSV (cathepsin V)
- FAS (Fas cell surface death receptor)
- ITGAL (integrin subunit alpha L)
- MARK2 (microtubule affinity regulating kinase 2)
- ZBTB46 (zinc finger and BTB domain containing 46)
- BIRC3 (baculoviral IAP repeat containing 3)
- CISH (cytokine inducible SH2 containing protein)
- IL6ST (interleukin 6 cytokine family signal transducer)
- CDKN2B (cyclin dependent kinase inhibitor 2B)
- TANK (TRAF family member associated NFKB activator)
- CARD11 (caspase recruitment domain family member 11)
- SPTA1 (spectrin alpha, erythrocytic 1)
- IRF2 (interferon regulatory factor 2)
- PTPRC (protein tyrosine phosphatase receptor type C)
- PDCD1LG2 (programmed cell death 1 ligand 2)
- PRKDC (protein kinase, DNA-activated, catalytic subunit)
- PTEN (phosphatase and tensin homolog)
- TNIP1 (TNFAIP3 interacting protein 1)

Set: lymph node hyperplasia
Enlargment (swelling) of a lymph node. (Human Phenotype Ontology, HP_0002716)
Link: http://www.informatics.jax.org/searches/Phat.cgi?id=MP:0008102
